gabbr2
Homo sapiens, Harmonizome dataset GeneRIF Biological Term Annotations

gamma-aminobutyric acid (GABA) B receptor, 2. The multi-pass membrane protein encoded by this gene belongs to the G-protein coupled receptor 3 family and GABA-B receptor subfamily. The GABA-B receptors inhibit neuronal activity through G protein-coupled second-messenger systems, which regulate the release of neurotransmitters, and the activity of ion channels and adenylyl cyclase. This receptor subunit forms an active heterodimeric complex with GABA-B receptor subunit 1, neither of which is effective on its own. Allelic variants of this gene have been associated with nicotine dependence.[provided by RefSeq, Jan 2010] (NCBI Entrez Gene Database, 9568)

Set type: biological term
Association: gene-biological term associations from literature-supported statements describing functions of genes
Measurement: association by literature curation

Genes (4):
GABRB2, GABBR2, GABBR1, GABRA3
